Transcription factor: Bach2 (BTB and CNC homology, basic leucine zipper transcription factor 2) (part 3 of 3)
Species: Mus musculus
Database: TFLink, small- and large-scale evidence

Targets, continued:
Rc3h2, Scaf1, Birc5, Sucla2, Slc8b1, Ppt2, Slc39a14, Fcer1g, Dph3, Eif3l, Tmc7, Slc25a10, Rps2, Or10aa1, Sdk1, Gins4, Efcab7, Fzd3, Zfp24, Trav16, B3glct, Chmp4b, Rnf26, Snrnp25, Dmtf1,
Impa1, Ppp4r3a, Prim2, Fam50a, Ctnnd1, Pcyt1a, Dnaja2, Prkab2, Vps13b, Lair1, Flvcr2, Ubac1, Tspo, Tgm2, Ulk1, Ttc34, Trav7-3, Sstr2, Trav13-2, Spef1, Lsm5, Frmd4b, Sf3b2, Cfl2, Itch,
App, Lrrk1, Fbxo10, Angel2, Cyp46a1, Rhov, St6gal2, Smok3b, Hmg20a, Pdia5, Lhx2, Myl6b, Ppp4r1, Mrpl15, Ppp1r12c, Arfgap1, Rps29, Zbtb48, Hs3st3a1, Neil3, Mfap1b, Arf6, Sik3, Nvl, Klhl21,
Slc22a21, Dcakd, Zc3h4, Aldh9a1, Cercam, Qtman, Retreg1, Prnp, Eva1c, Gm20708, B230104I21Rik, Efcc1, Gnpnat1, Rai14, Bend7, Trnau1ap, Cfap97d1, Mtus1, Agtrap, Ctnnb1, E2f4, Mettl21a, Msh6, Mtfr1l, Slf2,
Got2, Kdm6a, Gga3, Mtss2, Prdx6, Elovl7, Acp7, Rps9, Slc4a1ap, Egr1, Shcbp1l, Tpd52, Fam53b, Slc27a4, Ccin, Ptprc, Rbm20, Polr1g, Gba2, Prkrip1, Sh2d3c, Nfatc2, Marchf2, Mast4, Adi1,
Stk38l, Senp8, Trappc9, Bcas2, Rbm15b, E2f8, Otub2, Tnfrsf12a, Gstm4, Fbxo44, Mapk1, Myo10, Rasal1, Cys1, Chn1, Mipol1, Fbxl6, Fam124a, Celf5, Med9, Atg7, Pum3, Ppp2cb, Hhex, Cstdc2,
Agtpbp1, Rasa4, Toe1, Gphn, Jmjd4, Bicdl1, Pogk, Dnah7a, Zfp536, Bccip, Tex30, Pgs1, Rc3h1, Ythdf1, Pcnp, Aldh7a1, Nipsnap3b, Taco1, Fdx1, Rab31, Timm50, Afg2a, S100a6, Tasp1, Rbm15,
Hells, Paqr5, Taf8, Ddb1, Eaf2, Naa30, Tmem11, Dmac2l, Prorp, Gm26965, Zfp871, Ddx50, Pelo, Clasp1, Caml, Srfbp1, Gfm1, Cnot1, Hpcal4, Kcnk15, Grin1, Cat, Ms4a6c, Ube2m, Kctd2,
Zbtb22, Selenom, Dpf1, Uba52, Tram1, Rab3ip, Tbc1d5, Sez6l, Pomp, Rcsd1, Spint2, Zfp367, Pls1, Gpn2, Cenpk, Fam114a2, Tsc1, Rpl14, Pop7, Pak6, Fpgs, Smc4, Zcchc7, Ccr9, Bltp3a,
Kbtbd11, Fscn1, Mtmr10, Tmem156, Nova1, Pus7, Tfap2c, Arf1, Ikzf5, Mbnl2, Slc13a4, Poldip3, Selenoi, Stam, Hephl1, Suclg1, Perp, Lclat1, Actr1a, Hsf4, Sugp2, Adgra1, Rchy1, Pafah1b2, Elp5,
Gimap7, Slc25a22, Spc25, Arhgap26, Rcor3, Gprasp2, E130116L18Rik, Acbd4, Tnfsf10, Bckdk, Mnat1, Semg1, Prr12, Septin7, Mrps14, Pak1ip1, Txndc16, Arf3, Creb3, Pkib, Gm21985, Entpd1, Prep, Sap25, Pvalb,
Icam2, Lrrc8a, Uros, Tmem217, Mindy1, Gfra1, Polg2, Cpsf1, Sf3b6, Septin1, Pum2, Zfp354c, Lrba, Ccdc92, Pik3cg, Slc43a2, Septin11, Alyref2, Sox7, Rnf4, Med6, Ppip5k2, Elp1, Ptprcap, Msl2,
Mrpl18, Golga5, Rbm17, Olig2, 4930503L19Rik, Unc80, Vps33a, Fbxl4, Tmed4, Cdnf, Zfp280b, Arhgap45, Slc48a1, Chmp3, Cmss1, Bckdhb, Mmp19, Dnajc13, Rrp1b, Rab11a, Mpc1, Thoc6, Ift22, Fbln7, Smim10l1,
Pthlh, Abhd4, Csrp2, Ttc39a, Ehbp1l1, Brca2, Slc35b2, Ccdc28a, Cisd3, Epn1, Tmem185a, Atg9b, Cytip, Peds1, Trim6, Slc7a5, Narf, Tent4a, Oxnad1, Top6bl, Ppp1r16b, Kctd15, Miga2, Cilk1, Tigd3,
Apip, Slc7a11, Socs1, Tsc22d4, Ccdc47, Ebf4, Inka2, Pepd, Ccnb1, Shank3, Prune2, Map9, Tspan15, Mtmr12, Nsun7, Xirp1, Tuba4a, Kcnh3, Abca3, Fbxl12, Snrpa, Tanc2, Chchd1, Syt2, Hip1r,
Polr2l, Rnpepl1, Ahdc1, Btbd1, Deup1, Bcl9l, Patz1, Gatd3a, Isyna1, S100a10, Afdn, Pfn2, Smarcc1, Sptssa, Socs6, Rfc4, Mboat1, Pou2f2, Rsrp1, Sez6l2, 9430015G10Rik, Abcc1, Tspan18, Gfpt2, Foxo1,
Tdrkh, Safb, Mlf1, Notch1, Irak4, Ift57, Fabp9, Dynlt1, Prag1, Pard6a, Ephb6, Slc43a3, Limk2, Acaca, Rit1, Zkscan2, Supt7l, Sccpdh, Stx4a, Gpr33, Slc5a6, Nkapl, Nf1, Kcna3, Nosip,
Il2rg, Sfmbt2, Qser1, Dlg5, Aurka, Npc1, Rmnd5a, Atpaf2, Dhrs9, Casz1, Sirt6, Dedd2, Zfp322a, Fam219a, Ube2q1, Ppp1r3e, Trav16n, Pianp, H2bc1, Mdc1, Ccdc162, 1810062G17Rik, Bahd1, Gch1, Rabgap1l,
Cdk8, Rgs3, Ilf3, Taf6, Supt20, Spg11, Sft2d2, Rtca, Calb2, Exoc8, Zswim7, B4gat1, Rtn4, Ganab, Exd2, Slc19a1, F2rl2, Ccdc177, Pip4k2c, Sec14l2, Pigc, Cnpy4, Fam219b, Actr6, Map3k15,
Hadha, Ibtk, Spryd3, Ugt1a6a, Slc2a13, Trappc10, Rps6kb2, Ubap2, Ap1s1, Arpc4, Faap100, Slc29a3, Ankrd11, Zc3hav1l, Lrfn4, Tmem127, Ubp1, Mapre1, Wdr53, Fam227b, Pxmp4, Ankrd54, Bid, Mrpl51, Slc22a5,
9130213A22Rik, Rhoq, Sp110, H2az2, N4bp2l2, Ankmy2, Klc2, Gdpd5, Ciita, Drc10, Ring1, Trim17, Mnt, Daxx, Bach1, Med13l, Sort1, D16Ertd472e, Fan1, Rrn3, Prmt6, Sdhaf2, Smarcd3, Dnajc6, Abraxas2,
Mrps2, Gas2, Ube2ql1, Meig1, Cggbp1, Trbv12-1, Akt3, Ninl, Extl3, H2bc18, Phkb, Mtor, Pitpnm1, Zfp275, Zp1, Aifm1, Mau2, Agl, Mllt3, Srm, Uchl1, Pate2, Idh3g, Vps13a, Cpxm1,
Hgsnat, Bend5, Mxi1, Arhgap4, Mkrn1, Cldn12, Gnb3, Mef2a, Fam193a, Zfp524, Sltm, Pacrgl, Tssc4, Ncam2, Rps5, Rwdd4a, Gnai2, Fbxo25, Bcar3, Itsn2, Cenpv, Ccser2, Gpi1, Ublcp1, Rnaseh1,
Ost4, Fgf9, Samd8, Asb15, Paf1, Pcgf6, Plscr1, Ulk2, Ddx19a, Mfng, Sell, Nphp3, Polr1a, Alg11, Vamp2, Clcc1, Ypel5, Hectd2, Vezf1, Plek2, Vav3, Id3, Dusp4, Pagr1a, Tor1aip1,
Trim25, Mettl15, Ush1g, Chrna9, Nuf2, Entpd5, Ift20, Lmnb2, Zfyve9, Fhod1, Snap47, Tigit, Armh3, Glrp1, Ift81, Pcna, Sox5, Etv3, Psmb2, Tpm4, Sh3yl1, Ttc5, Ccdc34, Mrps15, Ndufa6,
Rapgef6, Adap1, Atp6v0b, Pias2, Plxnb1, Foxk2, Gng5, Slc25a12, Thnsl2, Timm23, Col15a1, Zdhhc13, Pacsin1, Cryzl1, Qdpr, Cd24a, Mtmr3, Stx2, Paxip1, Gm5468, Sntb1, Cep164, Slc11a2, Fam120c, Eif4ebp1,
Gm37389, Adcyap1r1, Mcm7, Zmym1, Ikbip, Sgf29, Nomo1, Ppfia1, Eml5, Ppat, Plcxd2, Xylt1, Ergic2, Timm44, Tgfbrap1, Gpcpd1, Matr3, Kdm1a, Cep295, Gmnn, Prdm13, Zbtb43, Rpap3, Tespa1, Lime1,
Ppp2r5b, Spg21, Ly75, Hmga1, Nle1, Mapk14, Impact, Nsl1, Dbr1, Mttp, Kdm6b, Psmd12, Tnpo1, Kctd5, Etv5, Josd2, Ube2h, Evi2b, Lrrc20, Sin3a, Prss16, Pphln1, Txnl4a, Scn1b, Tbc1d8,
Gatc, Fcho2, Acvrl1, Trbv13-1, Fgf22, Kdelr3, Casp7, Tm2d2, Galc, Zfp994, Cirsr, Hnf1a, Ptpre, Xpo4, Yeats4, Stab1, Blm, Atox1, Aurkaip1, Evi5l, Hic2, Cass4, Pmm1, Mapkapk3, Gadd45g,
Agrp, Kiz, Hycc2, Pi4k2a, Slfn2, Cpt1a, Rpusd4, Srd5a3, Zfp62, Sh3gl2, Macrod2, Clns1a, Keap1, Sp9, Ppie, Rnf217, Pias1, Cebpa, Pjvk, Nfkb1, Mgat1, Pip4k2a, Tspan5, Ndufb6, Ubc,
Stmn1, Uxs1, Zfyve19, Kdsr, Trim13, Mcrip1, Cct3, Rad9b, Cep95, Trim26, Cnot12, Agpat1, Fam81a, Agbl3, Inafm2, Ranbp1, Epha7, Rtn4rl2, Dennd2a, Mrpl3, Fchsd1, Dus2, Ermp1, Rab11fip2, Cnrip1,
Ptbp3, Eif4ebp2, Ube2t, Spns3, Hfe, Gng4, Fbxo34, Ddx21, Bspry, Or6k6, Arfrp1, Lmo4, Alg8, Lgals3, Stxbp2, Surf4, Mrps26, Cpeb2, Ncf1, Rnf19a, Tmed7, Uimc1, Tmem135, Ralb, Adamts3,
Mvb12a, Ube2v1, Scfd1, Ice2, Cux1, Gm28539, Cntd1, Commd5, Mrps18b, Zzz3, Preb, Nup88, Gdf9, Tmem63b, Tac4, Akap8l, Zfp318, Clpp, Rab8b, Usp36, Ptcd1, Capza2, Steap3, Dis3l2, Ubxn2a,
Nfkbia, Adck1, Aldh18a1, Alg5, Mob3a, Neurl4, Sike1, Gm20695, Abcg1, Nt5c3b, Map1s, Lonrf3, Cd68, Acsl4, Ppp1r12b, Mfap3, Hivep2, Flot2, Zfp251, Traf2, Areg, Selplg, Ctso, Smg9, Rragb,
Hsf2bp, Prdm11, Gsto2, Slc6a9, Ift140, Tusc1, Bcas3, Uba5, Rnf10, Zhx1, 4933408J17Rik, D630045J12Rik, Fanca, Arl6ip5, Nfkbie, Zfp667, Wrap73, Ccl12, Traf5, Cfap52, Klf13, Tfg, Mthfsd, Nsmce4a, B4galt5,
Tbc1d2, Rpia, Zfp518a, Snx5, Evl, Akr7a5, Bmpr1a, Slc25a46, Ift43, Mms22l, Ltv1, A330017A19Rik, Dennd4a, Nsmce1, Ergic3, Immp2l, Abca2, Map7d1, Bcor, Rnasel, Mad2l2, Moap1, Aox1, Magoh, Sco1,
Dhrs3, Klhdc2, Adss1, Sema6d, Bnip3l, Uqcc6, Cox18, Thoc7, Slc2a1, Pcdh7, Slc24a3, Zfp281, Mynn, Gprin3, Dcaf5, Lrrc47, D930020B18Rik, Golga7, Cramp1, Aph1c, Cbfb, Lmf2, Kdm8, Hus1, Ddx39a,
Srbd1, Dhcr7, F8a, Pierce2, Slc25a42, Pelp1, Mrpl17, Tm7sf2, Rbm19, Cops7b, Necab2, Tbc1d10b, Epb41l4b, Slc37a2, Rab11fip3, Mphosph6, Fbxl20, Ppargc1b, Csnk1g3, Armc8, Lbr, Cd33, Klhl32, Ints3, Rhot2,
Tbpl1, Ilkap, Sh2d1a, Vps16, Tmem223, Glmn, Hsp90b1, Erbb2, Egln2, Atg4c, Nrros, Zfp446, Arhgef2, Atp7a, Zfp157, Lhfpl6, Farp1, Zscan25, Dcaf11, Rps20, Cstf2, Gpam, Cspg5, Cystm1, Rasgrp1,
Epop, Atxn7l2, Gm10715, Klf3, Rad50, Naa16, Eprs1, Npr2, Arhgap22, Rab3gap1, Rbbp4, H2bc22, Nrip3, Tmem219, Nars1, Marchf8, Bms1, Ankrd13c, Mtbp, Col19a1, Thnsl1, Lsm4, Cep19, Atf6b, St8sia1,
Mphosph10, Leprot, Baiap2l1, Atp5mf, Clk4, Scnn1g, Celsr1, Ttc9b, Elapor2, Pdlim5, Znhit1, Dlst, Arhgap29, Dusp7, Btbd19, Jak1, Agpat3, Ttll13, Trappc13, Pts, Inca1, Angel1, Knstrn, Smad5, Dlk1,
Abi2, Gfer, Rsad1, Pimreg, Tsr1, Add3, Flot1, Ier3ip1, Nup107, Gng12, Paox, Nfs1, Dcaf10, Sfrp2, Chmp5, Tut4, Siral2, Timm21, Ipmk, Smox, Cdt1, Nme3, Satb2, Ssx2ip, Fam161b,
Rufy1, Stkld1, D3Ertd751e, Mrps24, Med1, Dtwd1, Cbx5, Iqck, Izumo1r, Abitram, Rlf, Gm43720, Myh7b, Drap1, Mgst3, Srpk3, Ncaph, Stim2, Snx15, Snrpa1, Crat, Polm, Jup, Zfp207, Nabp2,
Slc1a2, Map3k4, Pofut1, Gtpbp3, Azi2, Txn1, Vapa, Cep170b, Eeig1, Kcna2, Smim7, Mea1, Isl1, Mknk2, Heyl, Sgk1, Fbxl14, Mylpf, Glp1r, Cul4a, Gfpt1, Cish, Irf4, Vps37c, Hspe1,
Osmr, Triap1, Faim, Ppp1r1a, Tmcc3, Baz2a, Neu1, Pde5a, Sema3f, 2210016L21Rik, Ehmt1, Sanbr, Cep85, BC049762, H2bc7, Csdc2, Cog8, Rab12, Nacad, Arpc1a, Mutyh, Mex3a, Zbtb34, Iqgap3, Serpinf1,
Filip1, Mthfd1l, Cog7, Itga11, Smpd1, Smarce1, Gm527, Mrps10, Cryz, Ankrd26, B3gnt2, Wbp2, Rsf1, Ogfod2, Shc2, Cntn2, Ehd1, Entpd7, Focad, Mast3, Kcns1, Acer3, Wasf1, Wrn, Chst15,
Abi3, Otop1, Ppp4r4, Urb1, Ggct, Dnajc27, Slc26a2, Tmem129, Wdr75, Ovol2, Dars1, Cd4, Zbtb45, Ctsa, Bcl9, Dusp10, Chst10, Tspan32, Nbea, Thoc1, Rnaseh2b, Ecpas, Atp2b4, Far1, Zbtb33,
Foxj3, Trpc3, Zfyve1, Rbm47, Gpaa1, Taf15, H2ac7, Fam98a, Stard7, Gtpbp8, Bloc1s5, Foxd2, Cdkl2, Gins3, Dcp1a, Gemin2, Hspa14, Slc39a3, Grip1, Rnf141, Pla2g12a, Arsa, Tbc1d19, Slc38a7, Pidd1,
Cfap77, Mtnd4, Stk11, Fbxo2, Ccdc38, Cdk12, Arid3a, Clasp2, Dhps, Pa2g4, Csgalnact2, Suds3, Jpt2, Pde1b, Lemd3, Surf6, Scrib, Cthrc1, Twf2, Rpl37, Tmc8, Rbm11, Trim9, Zeb1, Heatr3,
Wdfy1, Dhx34, Trim23, Prpf18, Irf2bp1, Anks1b, Ro60, Coa6, Ccdc9, Lrpap1, Nmi, Tsc2, Cyp17a1, Tom1, Creb3l1, Dcp1b, Brms1, Snrk, Golm2, Mapk8ip3, Ncf2, Sft2d1, Haus2, Rgp1, Ptgr3,
Tulp4, Hal, Nkpd1, Rpl23, Gpr137, Ppih, Phtf2, Fam169b, Stag3, Tfrc, Ift54, Rpusd2, Tor1b, Unkl, Pemt, Purg, Hook3, Col9a3, Dock10, Rab37, Ap1m1, Asl, Nufip1, Slc30a3, Katnb1,
Thg1l, Cgref1, Ints6, Osbpl9, Klhl20, Shisal2a, Akr1b10, Lrrk2, Osgin1, Gja1, Glis3, Smok3a, Rassf1, Fam117a, Immp1l, Arfip2, Srsf2, Sbf2, Fam227a, Fam222a, Dbp, Fgd3, Mtg2, Man2b2, Ppt1,
Brox, Pkp3, Enthd1, Acd, Ifit1, Hrh1, Lyrm7, Mettl18, Vwa2, Rprd1a, Atg101, Nnt, Eya3, Rptor, Zbtb7b, Rnf11, Syt15, Wapl, Nfil3, Misp3, Scrt2, Rsbn1l, Fbxo45, Ankhd1, Gpn3,
Mccc1, Pipox, Chkb, Pou2f1, Uba6, Map3k14, Zfp706, Klrb1c, Alg9, Usp28, Btbd9, Gm19684, Itpr3, Ctss, Emp1, Tbcel, Usp6nl, Cnot6l, Tmem33, Pitpna, Aqr, Gabpb1, Slc25a26, Ppp4r2, Tnip1,
Asb1, Sptlc2, Cfap210, Ino80b, Zgpat, G3bp1, Gcc2, Rab15, Pgm2l1, Trip4, Castor2, Dhx33, Lmbr1, Spire2, Abca5, Srp68, Kif3a, Psmd3, Dlg1, Tmed10, Ptf1a, Brcc3, Bcl2a1b, Mrps22, Anks1,
Tcp1, Coq9, Glb1, Mlkl, Ppm1l, Trip12, LTO1, Mrpl9, Capn15, Pcbp3, Tigar, Fndc11, Gcnt4, Megf8, Slc9d1, Tmem267, Mrm2, Nudc, Pold3, Ankrd17, Cdc20b, Tfip11, Zwint, Trim47, Acsf2,
Ldha, Tchp, Gss, Tle1, Eif2b1, Rpl8, Ddhd1, Plekhm3, Ccdc74a, Ubxn7, Kctd17, Smarca4, Nphs2, Prkn, Kalrn, Tmt1a, Napa, Nrtn, Me1, Fkbp2, Bbs5, Ostm1, Slirp, P4ha1, Plekhj1,
Trp53inp2, Scamp3, Zfas1, Nufip2, Lrrc27, Gfod2, Adprh, Letm1, Cxcr5, Atrip, Dgcr8, Tlk2, Atp6v0e, Zdhhc6, Gm29394, Mtrf1l, Lrrfip2, Smad4, Ctnnal1, Saal1, Arhgap39, Eloa, Usp22, Col27a1, Dusp11,
Rnft1, Plscr3, Btf3l4, Arhgef10l, Tnni1, Scap, Sgsm1, Bpifb4, Smad3, Sars1, Atp5pb, Fam229b, Fam76b, Kctd21, Lamp1, Tppp, Zcchc2, Lsm11, Chaf1a, Taf6l, Il10rb, Scin, C1qc, Kiss1r, Rgl1,
Nt5c3, Tiam1, Psmc1, Asap2, P2rx4, Rnpep, Gm6034, Gpt2, Rnf13, Dguok, Gart, Clip2, Nipbl, Sil1, Rapgef2, Usp53, Rab11fip4, Rac1, Dop1b, Chmp2b, Lhx3, Camk2n2, St8sia4, Crlf3, Dnah17,
Srxn1, Abr, B4galt7, Macir, Tmx1, Gdap2, Polr3g, Niban3, Acss2, Srpk2, Lamc2, Zbtb42, Abcb6, Gbp11, Eef1akmt1, Rbsn, Rbm38, Orai2, Mak, Prrt2, Tmem63a, Elac1, Akap8, Xrcc1, Sh2b2,
Slc7a1, Vps51, Osbp, Cnbd2, Dpcd, Nthl1, Efhc1, Aamdc, Gabarapl2, Tnfsf11, Atn1, Tmem229b, Gpbp1l1, Slamf7, Pakap, Mettl22, Fubp3, H2bc9, Lypd6b, Vasp, Ankrd60, Wbp1l, Zbtb8b, Top3b, Smurf1,
Ube2b, Rdh10, Brpf1, Arfgap3, Rpl34, Bag6, Hibch, Unc13d, Nit1, Cxcl16, Rubcn, Zc3h18, Thrap3, Ivns1abp, Helq, Zkscan16, Amdhd2, Dlc1, Cep128, Zfp106, Pias4, Aco2, Scly, Polr2d, Ccdc124,
Ppib, Matcap1, Hgs, Map1lc3a, H2ac6, Cox4i1, Ephb2, Reep4, Fcmr, Agps, Rps3, Gpank1, Kif13a, Dcbld2, Cept1, Dhx15, Trmt10c, Aprt, Smarca5, Snrpb, Acsf3, Arhgef19, Ptprn2, Exosc7, Alyref,
Tpd52l2, Abcb7, Cyfip1, Nat9, Tomm34, Pycr2, Map1lc3b, Bora, Atad2b, Map4, Lsm3, Siglec5, Prps1l3, Cmas, Coil, 2010315B03Rik, Arfgap2, Npepl1, Tnfrsf1b, Ppfibp2, Tube1, Ankle2, Arhgef39, Echs1, Tnk2,
Ssu72, Dennd1c, Ajm1, Scaf8, Cyb5r1, Gm20390, Trappc5, Fbxl16, Plxna1, Tfam, Tyms, Gpc1, Sf3a1, Tspan9, Exoc3, Pdcl3, Mrgpra6, Polr3b, Cndp2, Rnf167, Poc5, Dennd4b, Usp1, Fam3a, Rrbp1,
Pde4b, Cnot6, Necab3, Atpaf1, Gsto1, Zcchc17, Cd55, Cbx6, Dph5, Syt6, Adck5, Pnpt1, Rpn2, Rabggta, Pus7l, Dus4l, Slc25a1, Cd28, Cep152, Ankrd16, Cyhr1, Stx1a, Plpp2, Sgip1, Il17f,
Odr4, Acot13, St7, H2bc21, Ubap2l, Tex15, Arl5b, Chdh, Prpf8, Bpnt1, Blmh, Vgll4, Naa60, Pdlim4, Ttc9, Aqp9, Zfp703, Hadh, Ephx4, Ighv1-15, H2-T10, Cacna2d4, Hcrtr1, Col2a1, Arf5,
Akap9, Midn, Dip2b, Esrrb, Ammecr1l, Shoc2, Nfix, Piezo1, Cobl, Stk31, Usp46, Napsa, Gm20431, Ebna1bp2, Fyb1, Spsb3, Fosl2, Commd1, Syne2, Nipsnap1, Mrps7, Tmem177, Canx, Pbx4, Chst2,
Mtmr4, Prkar2b, Trim35, Pik3cd, Dync2h1, Gjd2, Cul1, Fam234b, Mrpl22, Rfx2, Ube2e1, Hipk4, Caskin2, Unc119, Akap17b, Msrb3, Lrp10, Vps25, Map3k5, Fastk, Ube2e3, Gtf2a1, R3hdm2, Ass1, Rap2c,
Tsfm, Plekhb2, Gtf2h5, Heatr6, Card10, Slc7a6, Ubb, Opa1, Tbcd, Zfp598, Dennd2c, Rraga, Ist1, Rmdn1, Ercc5, Dnaja3, Sh2b1, Rnf169, Snapc3, Atp8b3, Tgfbr2, Baiap3, H2ac8, Scfd2, Ttll5,
Vps53, Ube2j1, Gtf2h1, Agpat4, Sin3b, Aif1, Pip5k1a, Dipk2a, Slit3, Rftn1, Nr4a1, Wbp11, Ap1b1, Ralgds, Sfi1, Hs6st1, Dnajc17, Hmgcs1, Zc3h12c, Ing2, Cds1, Gtpbp1, Epb41l1, Xrcc3, A930033H14Rik,
Pprc1, Asphd1, Poglut1, Hmg20b, Ctla2a, Etv6, E130114P18Rik, Gdpgp1, Tcf25, Cables1, Mypop, Bpifc, Nwd1, Txnrd1, Msmo1, Ndufaf6, Wdr81, Spp1, Hacl1, Lamtor5, Faap20, Arpc2, Ppp1r13l, Champ1, Gkap1,
Ctnnd2, Arrb2, Tgfb1, Mrpl21, Mcub, Terb1, Neurl2, Cbfa2t2, Ctdp1, Arhgdia, Akap10, Adh5, Cyb5d1, Fancd2, Dele1, Cemip2, Herc1, Mrps25, Dhfr, Cib1, Polr2h, Atp2a2, Mtpn, Ccnd3, Atxn7l3,
Slain2, Daglb, Tnfaip8, Atg3, Sh3rf1, Ubash3b, Actr10, Ireb2, Dusp5, Clpx, Nfxl1, Rtf2, Cdr2, Nbeal1, Strn4, Sec13, Rbm39, Prickle4, Gimap6, Pih1d1, Rfxank, Zfp652, Arhgap20, Smc2, Pcf11,
Rad54b, Nono, Eif4a2, Snapc2, Akain1, Zfp511, Zdhhc9, Dcph1, Sufu, Rps8, Tmbim6, Arfgef2, Nefm, Nmnat2, Tmed5, Wasl, Vgf, Batf2, Cyb5r4, Ppp1r8, Gtf3a, Slc15a4, Elmo3, Cdyl2, Grina,
Mrpl13, Slc7a4, Kif17, Ifi206, Itpkb, Arhgef26, Ubl4a, Pde4a, Nlgn2, Zfp217, Spata13, Pnpla7, Mob1a, Sec61b, Cep68, Pdzd8, Taf3, Mcrip2, Hic1, Spc24, Vmn1r4, Hs3st1, Naa80, Taf1d, Stag2,
Sharpin, Trim11, Cdadc1, Zbtb6, Pdgfc, Golm1, Mtif2, Vsig10, Nup35, Kif7, Rps16, Rabl2, Rbm33, Las1l, Phf21a, Cflar, Rock1, Mocos, Tubgcp5, Il17d, Cers6, Mcm4, Chmp1a, Mapre3, Trbv1,
Arpc3, Flrt3, Lyst, Chd1l, Dnajb3, Stap1, Tmem50b, Fam53c, Pxn, H1f1, Slc22a4, Fbxo22, Ppp3r1, Mei4, Usf1, Bcat1, Atrn, Ankle1, Crebl2, Nsmaf, Chst9, Parn, Phospho2, Arhgef16, Gm11175,
H2ax, Cct8, Mical2, Phip, Polr3c, Arhgef28, Ppm1f, Kif11, Ltbp2, Amdhd1, Senp7, Arl15, Nans, Epn2, Cdc40, Ewsr1, Ndfip2, Nos1ap, Ube2e2, Gm10717, Cpsf3, Ran, Gpx7, Klhdc4, Creb5,
Ttc39b, Lrrc75a, Cenpb, Ckap4, Cbarp, Atp8b1, Rnf115, Setd2, Uqcc2, Ifngr2, Hps3, Ubn2, 2310057M21Rik, Adam9, Timm10, Ppp2r5a, Jun, St3gal3, Unc119b, Arhgap27, Mcrs1, Foxl2, Abhd2, Pld6, Cd180,
Tfdp1, Arl1, Wdr35, Rpn1, BC029722, Vapb, Cdkl1, Tet3, Mex3b, Spag1, Alg12, Slc17a5, Speg, Pomk, Srsf10, Fam111a, Nphp4, Hlcs, Pea15a, Jakmip1, Atp6v0a1, Myg1, Akap13, Rps6ka5, Slc49a4,
Magohb, Erlec1, Pfkfb3, Psmb7, Polr3e, Trim14, Itgb1, Coro1c, Tanc1, Dnmt1, Peli1, Slc66a2, Nfkb2, Garin5a, Calr4, Tcf7, Cacna1g, Zfp277, Mmaa, Txlna, Btbd6, Fuz, Cbfa2t3, Stxbp5, Eftud2,
Trnt1, Pdp1, Pheta2, Trim41, Rab11b, Six1, Cyba, Tmem60, Ncbp2as2, Arhgef25, Sertm1, Rab28, Slc68a1, Rexo5, Pwp2, Csde1, Psap, Epm2a, Lrrc66, Mllt11, Anks3, Dhx37, Mknk1, Syp, Tnfrsf23,
Prkab1, Lmbrd1, Tmed8, Lamtor3, Npffr1, Acly, Nmrk1, Stambpl1, Aste1, Ankrd12, Ptprj, Mrpl14, Pir, Cd151, Snx2, Mapk1ip1, Rragd, Lilrb4a, Atp7b, Tmem39b, Slc20a1, Snrnp27, Dnajc7, Igfbp4, Laptm5,
Mafg, Arv1, Zfp397, Zfp316, Wwp1, Ap3b1, Nppc, Zc3h11a, Rgs9bp, Irak2, Mettl4, Sik2, Irf6, Ppm1a, Cd101, Banp, Faah, Sirpa, Ndufa12, Acsl1, Etf1, Dnajc8, Gramd1a, Maskbp3, Tmem169,
Pick1, Sgpp2, Iqch, Rnf216, Synpo, Pcgf3, Camk2a, Gm10722, Pgp, Fam167a, Tmem167b, Selenos, Sall3, Plppr3, Gnpda1, Snx6, Mastl, Krabd3, Ints10, Plekha7, Snx3, Cdo1, Ndufs5, Mapkap1, Bcam,
Adarb1, Hras, Psmd6, Rpp25l, Pnp2, Myof, Crebrf, Gm26920, Pde3b, Mfn2, Phgdh, Flt3l, Ndufaf7, Clcn2, Gpr20, Sfmbt1, Ndufc2, Tagap, Sar1a, Il20ra, Mbd2, Paics, Uhmk1, Plp2, Calml3,
Nup50, Lyrm1, Wsb1, Spata24, H2ac22, Dync1i2, Gon7, Yy1, Fbxo36, Prpf31, Rnf149, Mlxip, Sppl3, Arrdc1, Nudcd2, Hdac5, Dapk3, Tap1, Nopchap1, Ppil6, Tex26, Acss1, Doc2a, Hrob, Mlh1,
Galnt10, Pou6f1, Gbf1, Pomgnt1, Vcf1, S100a2, Vmac, Mycbp, Mdga1, Gosr2, Rasl11a, Mef2c, Ocm, Zfp1, Hcar2, Ccar1, Ube2g2, Cfap53, Ube2r2, Dazl, Sprtn, Rpgrip1, Tars3, Esf1, Zfp593,
Tbc1d14, Il17re, Dpp4, Prmt2, Hilpda, Nae1, Cimip5, Uhrf1, Nelfe, Zmiz1, Glrx5, Tbata, Mapk8, Eif4enif1, Cd320, Tusc3, Mnd1, Nrg2, Slfn3, Phldb2, Spred2, Ddx10, AU040320, Zfp276, Ubtd1,
Iqcb1, Naa38, Mmp9, Ccdc30, Arpp19, Zfp846, Scn3a, Rassf2, Gemin7, Gsdme, Rxrb, Htra2, Drosha, Mettl9, Usp8, Dlgap4, H2ac12, Hnrnpa2b1, Orc2, Slc35c1, Strap, Tmem132a, Jak2, Nkapd1, Emc1,
Rsl24d1, Prmt5, Megf10, Osbpl1a, Setx, Il6, Ptpn4, F2rl1, Cep70, Foxn2, Itga6, Rara, Rnf138, Med21, Ndufv2, Rbpj, Tulp3, Sae1, Otulin, Lmna, Ak4, Fndc3a, Cog2, Lpcat3, Zfp326,
Nol3, Ncoa2, Coro1a, Rcan1, Hoxa7, Fat4, Appbp2, Prelid3a, Etfbkmt, H3c1, Traf6, Rsph3b, Large2, Srr, Med4, Tmem237, Cfap45, Dnaaf4, H2az1, Elavl2, Abcb1a, Pxylp1, Fam110a, Psmd2, Wars2,
Syngr3, Gpsm1, Cntrl, Gtpbp6, Slc31a2, Cenph, Kdm1b, Tdp2, Polh, Cacng2, Clec16a, Rpl30, Ifi47, Adam22, Rab7, Vsir, Taf10, Popdc2, Ang, Shfl, Mark2, Ripk1, Myd88, Blvrb, Cdc37,
Caprin1, Endod1, Sorcs2, Ucp2, Mcts1, Cpne3, Ftsj3, Sspo, Kctd9, Atosa, Zfp770, Eogt, Cdh23, Msi2, Atg16l1, Amfr, Slc12a7, Tmem167, Tubb2a, Rbck1, Slc16a3, Cd40lg, Cdc42se1, Snip1, Auts2,
Eif3f, Tdrd7, Klhdc1, Obi1, Ext2, Cd44, Larp7, Etv4, Zfpl1, C1galt1c1, Eri1, Rbm5, Nacc1, Hat1, Tmem123, Nol4l, Pgrmc1, Ubxn10, Ap2a1, Itgb2l, Chpf2, C1d, Slc44a1, Bckdha, Tbc1d9,
Hmgb2, Tnks2, Phyhipl, Inip, Zfp382, Dnajc5g, Rabep1, Atp9a, Llgl1, Entpd2, Chordc1, Ap5z1, Trim69, Rtraf, Chka, Ints5, Asic1, Maml1, Cblb, Gys1, Rps27l, Usp10, Csnk2b, Nrip1, Cdk16,
Trim16, Rpl5, Syne3, Uba2, Eed, Hnrnpu, Nagk, Ipo5, Rps15, Rrp9, Otud6b, Ffar4, Hsd17b7, Brf2, Park7, Tnfaip1, Pcbp4, Mettl5, Anapc16, Srsf11, Dennd1b, Hes5, Cep350, Slc35f3, Pithd1,
Fbxo5, Btbd8, Lhx1, Fa2h, Tmem106b, Tex10, Malsu1, Pigt, Nsg2, Tango2, Furin, Ncaph2, Rxylt1, Pnrc2, Ddx55, Ghitm, Ppm1b, Tmem106c, Usp18, Plec, Rnpc3, Stk3, Styxl1, Mmp11, Fibp,
Ppm1m, Sgo1, Pdss1, Zscan22, Qtrt1, Zfp64, Rcc2, Bacc1, Col6a2, Mis18a, Gna11, Eomes, Pced1a, Uap1l1, Serhl, Eif5b, Gtf2ird2, Ubl5, Stat3, Pofut2, Tmed3, Zbed4, Rpl24, Mrpl41, Ddah2,
Tex264, C8g, Pdcd6, Adrb2, Tarbp2, Susd4, Phykpl, Psmc2, Igsf8, Dram1, Ptch2, G2e3, Rrp8, Uqcc3, Kif18b, Kcnmb4, Cstf1, Sfxn5, Pi4ka, Degs1, Gm10521, Mt1, Gadl1, Gm29094, Harbi1,
Wtip, Arhgap10, Psme3ip1, Acads, Kpna6, Arhgap23, Trav12-3, Tlr7, Zfp335, Arid2, Ncbp2, Prkce, Atp5if1, Ano10, L1cam, Oas3, Arhgap19, Gm10643, Itsn1, A730071L15Rik, Gk5, Serf2, Syt8, D8Ertd738e, Pdhx,
Ddx17, Snx8, Lsr, Tmf1, Spindoc, Capzb, Pknox1, Zfp516, Phactr4, Dock3, Herpud2, Rb1cc1, Cnn3, Copb2, Aebp1, Cdc20, Thap1, Gak, Xntrpc, Atad2, Gng8, Pgbd5, Ssh2, Rfesd, Npas2,
Mcmbp, Stard10, Ifi208, Arhgef7, Jade3, Gm20489, Nedd1, Plek, Arhgap24, Sh3bgrl2, Wac, Npr1, Kcnq2, Gm49486, Mt3, Cox19, Tut7, Gprc5a, Foxc1, Pnkp, Wdr73, Prdx5, Itgal, Mcoln2, Zbtb1,
Bmf, Ccpg1, Neurl1a, Rimkla, Fads1, Abhd11, Urgcp, Tspan3, 4930523C07Rik, Arrdc3, Slc66a1, Thrb, Zscan2, Tlr5, Mre11a, Hif1a, Slc45a4, Fyco1, Sdhaf3, Traf1, Mpg, Polrmt, Sec24a, Atf5, Htr1d,
Kmt2a, Brme1, Rpp25, Cdc25a, Stk39, Inpp5d, Elf4, Slc10a7, Ythdf3, Tmem165, Becn1, Cxxc1, Tbc1d24, Endov, Hmmr, Mgme1, Tceanc, Pam16, Tpk1, Galnt1, Trp53rka, Macrod1, Fau, Atp6v1b2, Hnrnpd,
Gja4, Cyp2s1, Il1r1, Ergic1, Ankrd24, Foxred2, 9130230L23Rik, Adk, Vopp1, Htr1f, Flt4, Ptp4a1, Gemin4, Plxdc1, Zfp30, Bin2, Pdzd11, Hykk, Rabgap1, Uap1, Ubxn2b, Rpain, Shq1, Gm20662, Psme3,
Zfp623, Rps6, Mapkbp1, Dynlrb1, Arl4d, Marchf11, Nemp2, Il20rb, Rnf44, Pex3, Cops2, Afg3l1, Pdpk1, Crnkl1, Yap1, Rufy2, Ostf1, Npcd, Tsc22d3, Hif3a, Ufd1, Casp9, Psd, Mcm8, Cenatac,
Cgrrf1, Mtss1, Oasl2, Efhd2, Ap5b1, 6820408C15Rik, Api5, Trip10, Pigb, Kctd12, Ggt7, Nudt9, Ift74, Tpt1, Cd48, Prrc2a, Ccdc14, Uso1, Tbc1d1, Thumpd1, Pagr1b, Poli, Lsp1, Zfp827, Ighv1-13,
Farsa, Atp5f1b, Grcc10, Nudcd1, Gpatch2l, Mpzl1, Gbe1, Pdzd2, Peak1, Lman2l, Ankrd22, Nhs, Hk2, Ppm1d, Pstpip1, Sh3bp2, Rhoc, Moxd1, Tnfrsf8, Pnpla8, Rev1, Txnrd2, Pex11b, Hdgfl3, Nt5c,
Rho, Trim32, Adam17, Lmbr1l, Ndufaf2, Cdca5, Arhgap11a, Map3k8, Sec16a, Slc39a8, Mex3d, Gm28042, Lancl1, Rps15a, Hacd2, Cpt2, Pinx1, Xpo5, Dhrs13, Alox5, Klhdc10, Cdh2, Rap1b, Decr1, Bcl7c,
Mthfd1, Jtb, Trappc14, Pdia6, Gzma, Calhm2, Mapkapk5, Tbp, Dux, Sgpl1, Intu, Ccdc122, Pip5k1b, Snn, Ywhab, Tarbp1, Tdg, Inpp4a, Nfkbib, Zfp707, Srsf6, Rpl27, Rbks, Tdrd5, Necab1,
Nxf1, Fkbp3, Eef1e1, Gga1, Usp37, Cisd2, Snapc1, Ppm1h, Ift88, Nt5e, Dusp3, Rab26, Dipk1b, Tial1, Lamtor4, Mcm3ap, Ccl25, Vps26a, Lrrc32, Ccdc137, Lzts3, Wwp2, Tmco1, Hprt1, Usp33,
Fzr1, Scube3, Thoc2l, Bach2, Mtfr1, Hsd17b8, Rgs16, Xpnpep3, Sec23a, Adra2b, Sez6, Pdgfa, Casd1, Lsm7, Polr2i, Hccs, Ago1, Gclc, Maff, Actn3, Nol10, Tra2a, Ncapg2, Tsnaxip1, Tatdn3,
Sri, Commd7, Lamtor1, Phf13, Pnkd, Gm28778, Prkaca, Katna1, Sh2d1b1, Eef1akmt3, Azin2, Slx9, Ep400, St6galnac6, Yju2b, Helz2, Prdm5, Nsa2, Slamf1, Trp53bp2, Mylk, Acap2, Dpp8, Sypl1, Ubxn11,
Tbx18, Tank, Arhgap6, Pknox2, Nsf, Cnpy1, Alkbh2, Usp4, Chst8, Mrpl34, Msc, Abl1, Trav4-4-dv10, Svop, Rabif, Znrd2, Vps37a, Ric3, Mrps31, Gbp7, Tnrc6b, Crem, Gm27021, Leng8, Mreg,
Ide, Oxr1, Ckap2, Dnaaf19, Rps13, Rad1, Ilf2, Osbpl5, Usp19, Mdfic, Pex5
